Transcription factor: FOXN2 (forkhead box N2)
Species: Homo sapiens
Database: ChEA3 tissue library, lymphatic
Content: genes co-expressed with the factor in samples of this tissue

Co-expressed genes (300):
MBNL1, CHIC1, TPP2, ATF2, VCPIP1, RAB8B, SLF2, TASOR, BLTP1, RICTOR, PHIP, XPO4, ZBTB11, EPS15, MED23, ZNF776, KDM5A, SRBD1, G3BP1, FANCM, TRAPPC8, LNPEP, MARCHF7, MORC3, EXOC8,
XRN1, INVS, NAA16, STAG1, IQGAP1, DCAF17, NCOA2, CMTR2, PPIP5K2, CENPC, ASB7, SCAF11, RCHY1, RASA2, USP15, ZNF800, BNIP2, CLASP2, ZNF644, BCLAF1, PRORP, APLF, KLHL9, FBXO38, UBR1,
AQR, LDHAL6CP, DNAJB14, SLC4A7, TRAF6, CEP350, ACAP2, MIS18BP1, LINS1, MTR, RNF19A, ZNF654, HEATR5B, PDS5B, FBXL4, ATR, SP4, MAP3K7, ARMC8, FRYL, N4BP2, SP3, ZNF148, ZNF100, DPP8,
TPK1, PCNX1, PIBF1, METTL25, UBA6, WDR7, OSBPL8, KLHL28, AL356053.1, TRIP12, FGFR1OP2, RBL1, PTPN4, PTBP3, GVINP1, CCDC66, PHC3, NUFIP2, APOL6, SAMTOR, RBM12, ITCH, RIF1, RNF169, LEMD3,
ASCC3, R3HCC1L, SHPRH, RABGAP1L, USP38, THUMPD1, MTMR6, ATP11B, TAS2R20, CSNK1G3, ARID4B, ANKRD12, MGA, TUT7, ZBED6, SAMD9, DDX20, SOCS4, USPL1, G2E3, AP4E1, HELZ, ZNF407, ALKBH8, ARPP19,
DOCK11, STXBP3, FYTTD1, WDR36, DDHD1, AC092881.1, VPS13C, ANKRD13C, IKZF5, LIN54, PPP4R3B, CNEP1R1, ATE1, TRDMT1, ANGEL2, GMCL1, ZNF484, C1GALT1, JMJD1C, NAA30, DDX6, ABHD13, ARFGEF1, CEP57, SPG11,
FBXO33, VPS13B, CNOT7, TRAPPC11, ZMYM5, NBN, GPR174, TMEM170A, INTS2, RBM27, EMSY, RB1CC1, LRRC8D, TDP1, CEP85L, VPS36, ZNF33A, SENP1, ARHGEF6, ATAD2B, ABHD18, ANAPC1, ELF2, MAP3K1, FRS2,
ZNF615, ZMYM1, VMA21, TTC27, USP37, RANBP2, NPAT, SLC30A7, VPS4B, RSBN1, RC3H1, EXOC2, TAS2R14, ALG6, ZKSCAN8, UBE4A, CMTM6, NHLRC2, GDAP2, ELF1, TRIM35, HMGN4, AC159540.14, ZNF207, HSPBAP1,
AFG2A, DOP1A, UBR2, EBLN2, IREB2, SMARCAD1, NDUFAF7, TOPORS, CELF2, CEP97, MYO9A, WASHC4, UHMK1, CPSF2, BRWD1, RB1, PARP4, ATAD1, RBL2, WDR48, TMX3, GIN1, SLFN5, KIF2A, CAPZA1,
CCDC7, RAPGEF6, MACF1, ZNF770, CREBRF, RP11-213G2.3, NBAS, PIK3CA, USP34, VTI1A, WDFY1, ATF7IP2, APC, PHF3, AKAP10, ZSCAN25, POLR2M, SLC38A1, TES, SIKE1, CDC42, TAF2, DZIP3, ORC2, VPS50,
CRBN, APAF1, ZNF619, FNDC3A, HERC1, PCMTD1, MATR3, RP11-767N6.2, POC5, NHLRC3, ZFX, MIB1, MRE11, TMEM184C, RLF, NEMP2, PDS5A, ZNF281, VPS26C, DENND2D, SMC5, PPP1R12A, RAP2B, KLHL24, HECA,
LIN7C, SACM1L, ZC3H11A, RASA1, LDAH, SETDB2, SLF1, PRKCH, RP11-244H3.4, STYX, HCFC2, ARHGEF3, GNAI3, CASD1, BTAF1, UTRN, JMY, TLR1, RNF34, DICER1, GALNT4, CRNKL1, KLF12, ZNF510, EMB
